BCG VACCINE
Homo sapiens, DGIdb

Targets (4):
- CSF2 (colony stimulating factor 2): NCI
- KLK3 (kallikrein related peptidase 3): NCI
- PIK3CB (phosphatidylinositol-4,5-bisphosphate 3-kinase catalytic subunit beta): NCI
- IL2 (interleukin 2): NCI
